Organism: Homo sapiens
Source: Harmonizome dataset Pathway Commons Protein-Protein Interactions
Set type: interacting protein
Association: protein-protein associations from low-throughput or high-throughput protein-protein interaction data
Measurement: association by data aggregation

Genes (2298):
A1CF AAK1 ABCD3 ABCE1 ABCF1 ABCF3 ABT1 ACACA ACAD11 ACADM ACAT1 ACIN1 ACLY ACO2 ACOT8 ACOT9 ACOX1 ACP1 ACSL5 ACSM3 ACTA1 ACTA2 ACTB ACTBL2 ACTC1
ACTG1 ACTG2 ACTL6A ACTN1 ACTN3 ACTN4 ACTR1A ACTR1B ACTR2 ACTR3 ADAMTSL4 ADD1 ADD3 ADNP ADRM1 AFG2A AFG2B AFG3L2 AGBL1 AGFG1 AGK AGL AGMAT AGO1 AGO2
AGO3 AGRN AHCY AHNAK AIFM1 AIMP1 AIMP2 AK2 AKAP1 AKAP8 AKAP8L AKAP9 AKR7A2 ALB ALDH18A1 ALDH1B1 ALDH2 ALDH3A2 ALDH8A1 ALDH9A1 ALDOA ALDOC ALG1 ALYREF AMPD1
ANAPC1 ANAPC2 ANAPC5 ANAPC7 ANK2 ANKFY1 ANKHD1 ANKRD17 ANLN ANP32A ANP32B ANXA1 ANXA11 ANXA2 ANXA4 ANXA7 AP1B1 AP1G1 AP1G2 AP2A1 AP2B1 AP2M1 AP2S1 AP3B1 AP3D1
APBB1 APBB1IP APEX1 API5 APOB APOBEC3B APOBEC3C APOE APRT AQR ARAP1 ARCN1 ARF1 ARF4 ARF5 ARFGEF2 ARFIP1 ARG1 ARGLU1 ARHGAP21 ARHGEF1 ARHGEF2 ARHGEF4 ARHGEF6 ARID1A
ARL2 ARPC2 ARPC4 ARPC5L ARR3 ARRB1 ARRB2 ASAH1 ASB2 ASCC3 ASF1A ASNS ASPH ATAD3A ATAD3B ATG2A ATG3 ATG4A ATG4B ATG7 ATIC ATM ATP1A1 ATP1A2 ATP2A2
ATP5F1A ATP5F1B ATP5F1C ATP5F1D ATP5ME ATP5MF ATP5MG ATP5MK ATP5PB ATP5PD ATP5PO ATR ATRX ATXN10 ATXN2L AUH AURKA AURKB AZI2 BABAM1 BAG2 BAG4 BAZ1A BCAP31 BCAS2
BCKDHA BCL7C BCLAF1 BEND5 BICD1 BID BLM BLVRB BMP2K BMS1 BOLA2 BRCA1 BRD2 BRD4 BRD7 BRD8 BRIX1 BSG BTAF1 BUB1 BUB1B BUB3 BUD23 BUD31 BYSL
BZW1 BZW2 C11orf58 C18orf32 C19orf53 C1QBP C8orf33 CACYBP CAD CALCOCO2 CALM1 CALML5 CALR CAMK1D CAMK2D CAMK2G CAMKK2 CAND1 CANX CAPG CAPN1 CAPNS1 CAPRIN1 CAPZA1 CAPZA2
CAPZB CARD10 CARM1 CASC3 CAT CAVIN1 CAVIN3 CBL CBR3 CBS CBX3 CCAR1 CCDC106 CCDC124 CCDC85C CCDC86 CCDC88C CCDC9 CCDC97 CCNB1 CCNT1 CCT2 CCT3 CCT4 CCT5
CCT6A CCT7 CCT8 CD2AP CD81 CDC16 CDC20 CDC23 CDC27 CDC40 CDC42 CDC42EP1 CDC5L CDC73 CDIPT CDK1 CDK12 CDK13 CDK2 CDK2AP1 CDK3 CDK4 CDK7 CDK9 CDKN2AIP
CELF1 CELF2 CEPT1 CFL1 CFLAR CGN CHCHD1 CHCHD3 CHD1L CHD3 CHD4 CHD7 CHD8 CHEK1 CHERP CHLSN CHM CHMP2A CHMP4B CHTF18 CHTOP CHUK CIRBP CIZ1 CKAP4
CKAP5 CKB CLASP1 CLASP2 CLCF1 CLIC1 CLINT1 CLN6 CLNS1A CLP1 CLPB CLPP CLPX CLTA CLTB CLTC CLTCL1 CMSS1 CNBP CNN1 CNN3 CNOT1 CNOT10 CNOT12 CNOT3
CNP COA6 COASY COBLL1 COL17A1 COL8A1 COLGALT1 COPA COPB1 COPB2 COPE COPG1 COPG2 COPRS COPS3 COPS5 COPS6 COQ8A COX6C COXFA4 CPNE1 CPNE3 CPSF1 CPSF2 CPSF3
CPSF4 CPSF6 CPSF7 CPT1A CRKL CRNKL1 CRTAP CRYBG1 CSDE1 CSE1L CSK CSNK1A1 CSNK1A1L CSNK2A1 CSNK2A2 CSNK2B CSTB CSTF1 CSTF2 CSTF3 CTCF CTNNA1 CTNNB1 CTNND1 CTPS1
CTSA CTSD CTSH CTTN CUL1 CUL2 CUL3 CUL4A CUL4B CUL5 CUL7 CUL9 CWC15 CWC22 CWC27 CWF19L1 CWF19L2 CYB5R3 CYFIP1 CYFIP2 CYP2C8 CYP4Z2P DAP3 DARS1 DARS2
DAZAP1 DBN1 DBR1 DCD DCTN1 DCTN2 DDB1 DDB2 DDOST DDR1 DDRGK1 DDX1 DDX17 DDX18 DDX19A DDX19B DDX20 DDX21 DDX23 DDX24 DDX27 DDX28 DDX39A DDX39B DDX3X
DDX3Y DDX41 DDX42 DDX46 DDX47 DDX5 DDX50 DDX54 DDX55 DDX56 DDX6 DECR1 DEGS1 DEK DENND3 DEPDC7 DGAT2L7P DGKE DGKZ DHCR24 DHCR7 DHRS2 DHX15 DHX16 DHX30
DHX36 DHX38 DHX57 DHX8 DHX9 DIAPH1 DIAPH3 DICER1 DIDO1 DIMT1 DIS3 DKC1 DLAT DLD DLGAP4 DLST DLX4 DMAP1 DNAAF4 DNAH1 DNAJA1 DNAJA2 DNAJA4 DNAJB1 DNAJB11
DNAJC10 DNAJC13 DNAJC7 DNAJC8 DNAJC9 DNM1L DNM2 DNMT1 DNTTIP1 DOCK1 DOCK2 DOCK5 DOCK7 DOCK8 DOK1 DPF2 DPM1 DPM3 DPY30 DRG1 DSC1 DSC2 DSG1 DSP DST
DTYMK DUS3L DUT DYNC1H1 DYNC1I2 DYNC1LI1 DYNC1LI2 DYNLL1 EBNA1BP2 ECH1 ECPAS ECT2 EDC4 EEA1 EED EEF1A1 EEF1A2 EEF1B2 EEF1D EEF1E1 EEF1G EEF2 EEFSEC EFTUD2 EGFR
EHD1 EHD4 EHHADH EHMT1 EIF2A EIF2AK4 EIF2B4 EIF2D EIF2S1 EIF2S2 EIF2S3 EIF3A EIF3B EIF3C EIF3D EIF3E EIF3F EIF3G EIF3H EIF3I EIF3K EIF3L EIF3M EIF4A1 EIF4A2
EIF4A3 EIF4B EIF4E EIF4G1 EIF4G2 EIF4H EIF5A EIF5A2 EIF5B EIF6 ELAVL1 ELF2 ELOC ELP1 EMD EMG1 EML4 ENAH ENO1 ENO2 EPB41L1 EPB41L2 EPB41L3 EPB41L5 EPDR1
EPPK1 EPRS1 EPS15L1 EPS8 EPS8L2 ERAL1 ERCC1 ERCC4 ERCC6L ERG ERH ERI1 ERLIN1 ERP44 ESD ESF1 ESR1 ESR2 ESYT1 ESYT2 ETF1 ETV6 EWSR1 EXOC1 EXOC2
EXOC3 EXOC4 EXOC5 EXOC7 EXOSC1 EXOSC10 EXOSC2 EXOSC4 EXOSC5 EXOSC6 EXOSC9 EZH2 EZR F7 F8 FAF1 FAF2 FAM120A FAM91A1 FANCD2 FANCI FAR1 FARP1 FARSA FARSB
FASN FASTKD2 FAU FBL FBXL13 FBXO22 FBXO6 FCF1 FEN1 FER FERMT1 FERMT3 FGFBP1 FHOD1 FIP1L1 FKBP4 FKBP5 FKBP8 FLCN FLG FLG2 FLII FLNA FLNB FLNC
FMR1 FN1 FNIP1 FOXK1 FOXK2 FSCN1 FTSJ3 FUBP1 FUBP3 FUS FXR1 FXR2 FYCO1 FYTTD1 G3BP1 G3BP2 GABARAP GABARAPL1 GABARAPL2 GAK GALK1 GANAB GAPDH GAR1 GART
GAS7 GATAD2A GATAD2B GCDH GCFC2 GCN1 GEMIN2 GEMIN4 GEMIN5 GEMIN6 GFAP GIGYF1 GLA GLRX3 GLUD1 GMDS GMPPA GMPS GNA14 GNAI3 GNAS GNB1L GNB3 GNL2 GNL3
GOLGA2 GOLGA3 GOLGA4 GOLGA7 GOLGB1 GP1BB GPATCH11 GPATCH4 GPC4 GPC6 GPKOW GPRC5A GPS2 GRB2 GRB7 GRSF1 GRWD1 GSDME GSK3A GSK3B GSN GSPT1 GSTK1 GSTP1 GTF2B
GTF2E1 GTF2E2 GTF2I GTF3C1 GTF3C2 GTF3C3 GTF3C4 GTF3C5 GTF3C6 GTPBP1 GTPBP10 GTPBP4 GUF1 GULP1 GVINP1 GYG1 GYS1 H1-0 H1-1 H1-10 H1-2 H1-3 H1-4 H1-5 H2AC1
H2AC19 H2AC21 H2AC4 H2AC7 H2AX H2AZ2 H2BC13 H2BC17 H2BC21 H2BC3 H2BC7 H3-3A H3-4 H4C6 HACD3 HADHA HADHB HARS1 HARS2 HAT1 HAUS7 HAX1 HBA2 HBE1 HBG1
HBG2 HBS1L HBZ HCFC1 HCFC2 HCK HDAC1 HDAC2 HDAC3 HDAC5 HDAC6 HDLBP HEATR1 HEATR4 HEBP1 HELLS HERC5 HEXIM1 HEXIM2 HGS HIC2 HIGD1A HIP1 HIP1R HIRA
HK1 HK2 HKDC1 HLA-B HLTF HMGA1 HMGB1 HMGB2 HMGB3 HNF4A HNRNPA0 HNRNPA1 HNRNPA2B1 HNRNPA3 HNRNPAB HNRNPC HNRNPCL1 HNRNPD HNRNPDL HNRNPF HNRNPH1 HNRNPH2 HNRNPH3 HNRNPK HNRNPL
HNRNPLL HNRNPM HNRNPR HNRNPU HNRNPUL1 HNRNPUL2 HP1BP3 HPRT1 HPSE HR HRNR HS2ST1 HSD17B10 HSD17B12 HSD17B4 HSDL2 HSP90AA1 HSP90AA2P HSP90AB1 HSP90AB2P HSP90B1 HSPA12A HSPA1B HSPA1L HSPA4
HSPA4L HSPA5 HSPA6 HSPA7 HSPA8 HSPA9 HSPB1 HSPBP1 HSPD1 HSPE1 HSPH1 HTATSF1 HUWE1 HYOU1 IARS1 IDS IFI16 IFIH1 IFIT1B IFIT2 IFIT3 IGF2BP1 IGF2BP2 IGF2BP3 IGF2R
IGHA1 IGHG1 IGHG2 IGHM IGKC IGKV1-5 IGSF8 IK IKBKE ILF2 ILF3 ILK IMMT IMP3 IMPDH2 INPPL1 INTS1 INTS12 INTS13 INTS3 INTS6 INTS8 IPO5 IPO7 IPO9
IQCB1 IQGAP1 IQGAP2 IQGAP3 IQSEC1 IRS4 IST1 ITCH ITGA4 ITGA5 ITGB1 ITGB4 ITPK1 ITSN2 JUP KANSL1 KARS1 KAT2A KAT2B KATNAL2 KBTBD6 KCNAB1 KCNAB2 KCNH2 KCTD12
KDELR2 KDM1A KEAP1 KHDRBS1 KHSRP KIDINS220 KIF11 KIF21A KIF27 KIF2A KIF2C KIF4A KIFBP KIFC1 KLB KLF10 KLHL12 KLHL23 KLHL9 KMT2D KNL1 KPNA1 KPNA2 KPNB1 KRI1
KRR1 KRT1 KRT10 KRT13 KRT14 KRT15 KRT16 KRT17 KRT18 KRT19 KRT2 KRT24 KRT27 KRT3 KRT4 KRT5 KRT6A KRT6B KRT6C KRT7 KRT71 KRT73 KRT75 KRT76 KRT77
KRT78 KRT8 KRT80 KRT82 KRT9 KTI12 KTN1 KYAT3 LAD1 LAGE3 LAMA5 LAMB2 LAMP2 LARP1 LARP4 LARP4B LARS1 LAS1L LBR LDHA LDHAL6A LDHB LDLRAP1 LENG9 LEO1
LETM1 LETM2 LGALS1 LGALS3BP LGALS7B LGMN LGR4 LIG3 LIMA1 LIMS1 LIN7C LLGL1 LMNA LMNB1 LMO7 LONP1 LRPPRC LRRC1 LRRC40 LRRC47 LRRC59 LRRK2 LRWD1 LSG1 LSM1
LSM12 LSM14A LSM14B LSM2 LSM3 LSM6 LSM7 LTV1 LUC7L LUC7L2 LUC7L3 LYAR LYPLA1 LYPLA2 LYPLAL1 LYZ LZTR1 MACF1 MACROD1 MACROH2A1 MAD1L1 MAD2L1 MAGED1 MAGED2 MAGEE2
MAGOH MAGOHB MAGT1 MAIP1 MAP1A MAP1B MAP1LC3A MAP1S MAP2K2 MAP2K3 MAP2K4 MAP2K7 MAP3K11 MAP4 MAP4K4 MAP7 MAP7D1 MAPK1 MAPK14 MAPK8 MAPRE1 MARCKS MARCKSL1 MARK1 MARK2
MARK3 MARK4 MARS1 MAT2A MATR3 MBD3 MBNL1 MCCC2 MCF2L MCM2 MCM3 MCM4 MCM5 MCM6 MCM7 MDH2 MDM2 MDN1 ME2 MED1 MED12 MED12L MED13 MED14 MED16
MED17 MED23 MED24 MED27 MED4 MELK MEMO1 MET METTL1 METTL13 MGME1 MICOS13 MICU1 MICU2 MIDEAS MIF MKI67 MLEC MLF2 MLH1 MLKL MMS19 MOB1A MOGS MORF4L1
MORF4L2 MOV10 MPG MPHOSPH10 MPO MPP2 MPP3 MRE11 MRM1 MRPL11 MRPL12 MRPL15 MRPL16 MRPL18 MRPL19 MRPL40 MRPL41 MRPL43 MRPL44 MRPL45 MRPL48 MRPL9 MRPS11 MRPS12 MRPS14
MRPS15 MRPS16 MRPS17 MRPS18B MRPS18C MRPS2 MRPS21 MRPS22 MRPS23 MRPS26 MRPS27 MRPS28 MRPS31 MRPS34 MRPS35 MRPS5 MRPS7 MRPS9 MRTO4 MSH2 MSH3 MSH5 MSH6 MSN MTA1
MTA2 MTA3 MTAP MTDH MTFMT MTHFD1 MTHFD1L MTHFD2 MTREX MVP MYBBP1A MYC MYCBP2 MYH10 MYH9 MYL1 MYL4 MYL6 MYLK2 MYO15B MYO18A MYO1B MYO1C MYO1D MYO3B
NAA10 NAA15 NAA38 NACA NACC1 NAE1 NAGK NAP1L1 NAPA NARS1 NARS2 NAT1 NAT10 NBN NBPF8 NBR1 NCAPD2 NCAPD3 NCAPG NCAPH NCBP1 NCLN NCOA3 NCOA5 NCOA7
NCOR1 NCOR2 NDC80 NDUFA2 NDUFA8 NDUFB4 NDUFS1 NDUFS3 NEDD4 NEDD8 NEK1 NEK9 NELFA NELFB NELFCD NELFE NF1 NFATC2IP NFIC NFKB1 NFKB2 NIBAN2 NIF3L1 NIP7 NIPBL
NIPSNAP1 NIPSNAP2 NKRF NKTR NME1 NME2 NMT1 NOA1 NOB1 NOC2L NOC3L NOC4L NOL12 NOLC1 NOM1 NOMO2 NONO NOP10 NOP14 NOP16 NOP2 NOP53 NOP56 NOP9 NPLOC4
NPM1 NQO1 NQO2 NR2C2 NR2F2 NR2F6 NRG1 NRIP1 NSD2 NSF NSMAF NSUN2 NSUN5 NTPCR NUAK1 NUCLEOLIN NUDC NUDCD1 NUDCD3 NUDT1 NUDT16 NUDT16L1 NUDT21 NUF2 NUFIP2
NUMA1 NUP107 NUP133 NUP153 NUP155 NUP160 NUP205 NUP210 NUP214 NUP37 NUP88 NUP93 NUSAP1 NXF1 OAT OLA1 ORC2 ORC3 OSBPL8 OSGEP OXSR1 P3H1 P4HB PABPC1 PABPC1L
PABPC3 PABPC4 PABPC5 PABPN1 PAFAH1B3 PAICS PAK1 PAK1IP1 PAK4 PARN PARP1 PARP4 PARVA PARVB PATL1 PAXBP1 PAXIP1 PBRM1 PBXIP1 PCBD1 PCBP1 PCBP2 PCF11 PCM1 PCMT1
PCNA PCNT PDCD10 PDCD6 PDCD6IP PDF PDHA1 PDHB PDIA3 PDIA4 PDIA6 PDLIM7 PDPK1 PDXK PECR PEF1 PEG10 PEG3 PELO PELP1 PES1 PFDN2 PFKFB3 PFKL PFKM
PFKP PFN1 PFN2 PGAM2 PGAM5 PGD PGK1 PGM3 PGRMC1 PHB1 PHB2 PHF3 PHF5A PHGDH PI4KA PIAS1 PIAS2 PICALM PIGK PIK3R2 PIK3R4 PIM1 PIN1 PIP PIP4K2A
PKM PKN1 PKN2 PKN3 PKP1 PKP3 PLCD3 PLEC PLK1 PLOD1 PLOD3 PLRG1 PLS3 PMVK PNN PNO1 PNP PNPLA6 POF1B POFUT2 POGZ POLD1 POLD2 POLD3 POLDIP2
POLDIP3 POLE POLG POLR1A POLR1B POLR1C POLR1F POLR1G POLR2A POLR2B POLR2C POLR2D POLR2E POLR2H POLR2I POLR3A POLR3C POLR3D POLR3E POLRMT POP1 POP4 POP5 POTEKP PPA1
PPFIA1 PPIA PPID PPIE PPIG PPIH PPIL1 PPIL4 PPL PPM1A PPM1B PPM1D PPP1CA PPP1CB PPP1CC PPP1R10 PPP1R12A PPP2CA PPP2R1A PPP2R1B PPP2R2B PPP2R5C PPP2R5E PPP6C PPP6R3
PPT1 PRCC PRDX1 PRDX2 PRDX3 PRDX4 PRDX6 PREPL PRH2 PRKAA1 PRKAA2 PRKAB1 PRKAB2 PRKACA PRKAG1 PRKAG2 PRKAR2A PRKCA PRKCD PRKCI PRKCSH PRKCZ PRKDC PRKRA PRMT1
PRMT5 PROSER2 PRP4K PRPF19 PRPF3 PRPF31 PRPF38B PRPF39 PRPF4 PRPF40A PRPF6 PRPF8 PRPH PRRC2A PRRC2C PSMA1 PSMA2 PSMA3 PSMA4 PSMA5 PSMA6 PSMA7 PSMB1 PSMB2 PSMB4
PSMB5 PSMB6 PSMC1 PSMC2 PSMC3 PSMC4 PSMC5 PSMC6 PSMD1 PSMD11 PSMD12 PSMD13 PSMD2 PSMD3 PSMD4 PSMD5 PSMD6 PSMD9 PSME3 PSPC1 PSTPIP2 PTBP1 PTBP2 PTBP3 PTCD3
PTGES3 PTGS2 PTK2B PTPN11 PTPN23 PTRH2 PUF60 PUM1 PUM2 PUM3 PURA PUS1 PUS7 PWP1 PYCR1 PYCR3 PYGB PYM1 QARS QKI QPCT RAB10 RAB11FIP5 RAB15 RAB1A
RAB1B RAB33B RAB35 RAB39A RAB3GAP2 RAB5C RAB7A RAC2 RACGAP1 RACK1 RAD18 RAD21 RAD50 RAD9A RADX RAE1 RALY RAMAC RAN RANBP1 RANBP2 RANBP6 RANGAP1 RAP1B RARS1
RARS2 RASAL3 RASSF1 RASSF5 RAVER1 RBBP4 RBBP5 RBBP6 RBBP7 RBM10 RBM12 RBM12B RBM14 RBM15 RBM15B RBM17 RBM19 RBM22 RBM25 RBM26 RBM27 RBM28 RBM3 RBM34 RBM39
RBM4 RBM42 RBM43 RBM45 RBM47 RBM5 RBM6 RBM7 RBM8A RBMX RBMXL2 RCBTB1 RCC1 RCC2 RCN2 RCOR1 RDX RECQL RFC1 RFC2 RFC3 RFC4 RFC5 RFX1 RFX5
RHBDD2 RIF1 RING1 RIOK1 RMDN3 RNF130 RNF149 RNF17 RNF2 RNF32-DT RNMT RNPS1 RO60 ROCK2 RPA1 RPA2 RPA3 RPF2 RPL10 RPL10A RPL10L RPL11 RPL12 RPL13 RPL13A
RPL13AP3 RPL14 RPL15 RPL17 RPL18 RPL18A RPL19 RPL21 RPL22 RPL23 RPL23A RPL24 RPL26 RPL26L1 RPL27 RPL27A RPL28 RPL29 RPL3 RPL30 RPL31 RPL32 RPL35 RPL35A RPL36
RPL36A RPL36AL RPL37 RPL37A RPL38 RPL3L RPL4 RPL5 RPL6 RPL7 RPL7A RPL7L1 RPL8 RPLP0 RPLP1 RPLP2 RPN1 RPN2 RPP30 RPP38 RPS10 RPS11 RPS12 RPS13 RPS14
RPS15 RPS15A RPS16 RPS17 RPS18 RPS19 RPS19BP1 RPS2 RPS20 RPS21 RPS23 RPS24 RPS25 RPS26 RPS27 RPS27L RPS28 RPS29 RPS3 RPS3A RPS4X RPS4Y1 RPS4Y2 RPS5 RPS6
RPS6KA1 RPS6KA3 RPS6KA4 RPS6KA6 RPS6KB2 RPS7 RPS8 RPS9 RPSA RPTN RRBP1 RRP1 RRP12 RRS1 RSL1D1 RTCA RTCB RTRAF RUFY2 RUVBL1 RUVBL2 RXRB S100A10 S100A11 S100A16
S100A7 S100A8 S100A9 SACK1H SAFB SAFB2 SAG SAMHD1 SAP18 SAR1B SART1 SART3 SCAF1 SCAF11 SCAF4 SCAF8 SCAP SCN1A SCO2 SCRIB SCYL2 SDAD1 SDC3 SDCBP SDF2L1
SDF4 SDHA SDHB SEC22B SEC23A SEC23B SEC24A SEC24B SEC24C SEC31A SEC31B SEC61A1 SEC61B SEH1L SENP3 SEPTIN2 SEPTIN7 SEPTIN9 SERBP1 SERPINB12 SERPINB13 SERPINB2 SERPINB3 SERPINB4 SET
SETX SF1 SF3A1 SF3A2 SF3A3 SF3B1 SF3B2 SF3B4 SF3B5 SFI1 SFN SFPQ SFXN1 SGPL1 SHC1 SHMT2 SHOC2 SHROOM3 SIK2 SIK3 SIN3A SIPA1L2 SKIC8 SKP1 SKP2
SLC16A1 SLC1A3 SLC1A5 SLC25A1 SLC25A10 SLC25A11 SLC25A12 SLC25A13 SLC25A19 SLC25A21 SLC25A22 SLC25A3 SLC25A33 SLC25A4 SLC25A5 SLC25A6 SLC27A2 SLC2A1 SLC39A7 SLC3A2 SLC4A5 SLC7A5 SLC7A6 SLFN5 SLIRP
SLK SLTM SMAD5 SMAP1 SMARCA1 SMARCA2 SMARCA4 SMARCA5 SMARCAD1 SMARCB1 SMARCC1 SMARCC2 SMARCD1 SMARCE1 SMC1A SMC2 SMC3 SMC4 SMCHD1 SMN2 SMNDC1 SMTN SMU1 SMURF2 SNAPC4
SND1 SNRNP200 SNRNP40 SNRNP70 SNRPA SNRPA1 SNRPB SNRPB2 SNRPC SNRPD1 SNRPD2 SNRPD3 SNRPE SNRPF SNRPG SNRPN SNU13 SNUPN SNW1 SNX12 SNX2 SNX3 SON SORT1 SOX15
SPATS2L SPDL1 SPEN SPIN1 SPIN3 SPINDOC SPR SPRR1B SPTAN1 SPTBN1 SPTLC1 SQSTM1 SRCAP SREK1 SRI SRM SRP14 SRP19 SRP54 SRP68 SRP72 SRP9 SRPK1 SRPK3 SRPRA
SRPRB SRPX SRRM1 SRRM2 SRRT SRSF1 SRSF10 SRSF11 SRSF12 SRSF2 SRSF3 SRSF4 SRSF5 SRSF6 SRSF7 SRSF8 SRSF9 SSB SSBP1 SSR1 SSR3 SSR4 SSRP1 SSUH2 STAB1
STAG1 STAG2 STAT1 STAT2 STAT3 STAT5B STAU1 STBD1 STIP1 STK10 STK24 STK3 STK33 STK38 STK4 STMN1 STOM STOML2 STON2 STRAP STRBP STT3A STUB1 SUB1 SUGT1
SUMO1 SUMO2 SUMO3 SUPT16H SUPT3H SUPT5H SUPT7L SUPV3L1 SURF4 SUZ12 SYK SYMPK SYNCRIP SYNE1 SYNGAP1 TAB1 TADA1 TADA3 TAF10 TAF12 TAF15 TAF2 TAF4 TAF5 TAF5L
TAF6 TAF6L TAF9 TAGLN2 TANC2 TANK TAOK1 TARDBP TARS1 TARS2 TBC1D15 TBC1D2B TBK1 TBKBP1 TBL1XR1 TBL2 TCEA1 TCERG1 TCOF1 TCP1 TDRD5 TECR TEFM TENM3 TEX10
TF TFAM TFB2M TFG TFIP11 TFPI TFRC TGM1 TGM3 THAP1 THBS1 THOC1 THOC2 THOC6 THRAP3 THUMPD1 TIA1 TIAL1 TIMCC TIMM13 TIMM23 TIMM50 TIMMDC1 TJAP1 TJP1
TJP2 TLN1 TLN2 TMED10 TMED2 TMED9 TMEM109 TMEM160 TMEM214 TMEM33 TMOD2 TMOD3 TMPO TNFAIP2 TNFRSF10D TNIK TNK1 TNK2 TNPO1 TNRC6B TOE1 TOGARAM1 TOMM22 TOMM34 TOMM70
TOP1 TOP2A TOR1AIP1 TOX4 TP53 TP53BP1 TPBG TPI1 TPR TPX2 TRA2A TRA2B TRAFD1 TRAP1 TRIM21 TRIM24 TRIM25 TRIM28 TRIM29 TRIM41 TRIM55 TRIP12 TRIP13 TRMT112 TRMT1L
TRMT2A TRMT6 TRMT61A TRPV4 TRRAP TRUB1 TSG101 TSLIG2 TSLIG3A TSLIG3B TSN TSR1 TSR2 TTC33 TTC9C TTK TTLL12 TTN TUBA1A TUBA1B TUBA1C TUBA3C TUBA3E TUBA4A TUBA8
TUBB TUBB1 TUBB2A TUBB2B TUBB3 TUBB4A TUBB4B TUBB6 TUBG1 TUBGCP2 TUBGCP3 TUBGCP4 TUFM TWF1 TXN TXNRD1 TYMS U2AF1 U2AF2 U2SURP UBA5 UBA52 UBAP2L UBB UBC
UBE2L3 UBE2M UBE2N UBE2Q1 UBE2S UBE3A UBE3C UBL4A UBL5 UBN1 UBR5 UCHL5 UCK2 UFL1 UHRF1 ULK3 UMPS UNC45A UNC80 UPF1 UPF2 USO1 USP10 USP24 USP39
USP48 USP7 UTP14A UTP18 UTP23 UTP3 UTRN VAMP8 VARS1 VARS2 VASP VCAM1 VCL VCP VDAC1 VDAC2 VIM VPS33A VPS33B VPS35 VPS36 VPS4A VPS51 VRK1 VTA1
VTN WAPL WASF1 WASF2 WBP2 WBP4 WDFY3 WDR11 WDR18 WDR26 WDR33 WDR36 WDR45B WDR5 WDR6 WDR62 WDR77 WIZ WRN WRNIP1 WWOX XAB2 XPO1 XPO5 XPO6
XPOT XRCC1 XRCC4 XRCC5 XRCC6 XRN2 YAE1 YARS1 YARS2 YBEY YBX1 YBX3 YEATS4 YES1 YLPM1 YME1L1 YTHDC1 YTHDC2 YTHDF2 YTHDF3 YWHAB YWHAE YWHAG YWHAH YWHAQ
YWHAZ YY1 ZBTB7C ZC3H11A ZC3H13 ZC3H14 ZC3H15 ZC3H18 ZC3H4 ZC3HAV1 ZC3HAV1L ZC3HC1 ZCCHC3 ZCCHC8 ZFP91 ZFR ZNF326 ZNF510 ZNF579 ZNF638 ZNF787 ZRANB2 ZYX

Gene list: SF3B3
splicing factor 3b, subunit 3, 130kDa. This gene encodes subunit 3 of the splicing factor 3b protein complex. Splicing factor 3b, together with splicing factor 3a and a 12S RNA unit, forms the U2 small nuclear ribonucleoproteins complex (U2 snRNP). The splicing factor 3b/3a complex binds pre-mRNA upstream of the intron's branch site in a sequence independent manner and may anchor the U2 snRNP to the pre-mRNA. Splicing factor 3b is also a component of the minor U12-type spliceosome. Subunit 3 has also been identified as a component of the STAGA (SPT3-TAF(II)31-GCN5L acetylase) transcription coactivator-HAT (histone acetyltransferase) complex, and the TFTC (TATA-binding-protein-free TAF(II)-containing complex). These complexes may function in chromatin modification, transcription, splicing, and DNA repair. [provided by RefSeq, Jul 2008] (NCBI Entrez Gene Database, 23450)
Link: http://www.ncbi.nlm.nih.gov/gene/23450
